cholesterol-5,6-oxide hydrolase activity
Sus scrofa, Gene Ontology annotations

Catalysis of the reactions: 5,6alpha-epoxy-5alpha-cholestan-3beta-ol + H2O = cholestane-3beta-5alpha,6beta-triol, and 5,6beta-epoxy-5beta-cholestan-3beta-ol + H2O = cholestane-3beta-5alpha,6beta-triol.

Identifier: GO:0033963
Parent terms: is a ether hydrolase activity
Aspect: molecular function
Evidence codes: IEA electronic annotation

Genes annotated directly (1):
- DHCR7 (7-dehydrocholesterol reductase): enables, IEA
